# PMC3565545 F9

Organism: Homo sapiens
Source: Enrichr library PFOCR Pathways 2023
Set type: genes read from a pathway figure of a published paper
Resource: https://pfocr.wikipathways.org/

Genes (21):
- ATF1 (activating transcription factor 1)
- ATF1-PS
- ATM (ATM serine/threonine kinase)
- ATR (ATR checkpoint kinase)
- ATRIP (ATR interacting protein)
- BACH1 (BTB domain and CNC homolog 1)
- BARD1 (BRCA1 associated RING domain 1)
- BLM (BLM RecQ like helicase)
- BRCA1 (BRCA1 DNA repair associated)
- BRCA2 (BRCA2 DNA repair associated)
- FANCD2 (FA complementation group D2)
- IFNG (interferon gamma)
- MDC1 (mediator of DNA damage checkpoint 1)
- MLH1 (mutL homolog 1)
- MRE11 (MRE11 double strand break repair nuclease)
- MSH2 (mutS homolog 2)
- MSH6 (mutS homolog 6)
- PLK1 (polo like kinase 1)
- RAD50 (RAD50 double strand break repair protein)
- RAD51 (RAD51 recombinase)
- STAT1 (signal transducer and activator of transcription 1)

Study: PMC3565545
